Organism: Homo sapiens
Source: Harmonizome dataset GO Biological Process Annotations 2023
Set type: biological process
Association: gene-biological process associations from curated gene annotations
Measurement: association by literature curation

Genes (30):
NPHP3, FLG2, SOX8, TNC, FGFR2, PRKX, ACTB, KRT6A, PALS1, KRT12, WNT10A, AIRE, NHERF1, RIPK4, TBX18, KDM2B, LHX1, IFT54, LIN7C, KDF1, KRT16, KLK14, SOX9, TIMELESS, AHI1,
ARHGAP12, VCL, SOX10, ACTG1, DAG1

Set: morphogenesis of an epithelium
The process in which the anatomical structures of epithelia are generated and organized. An epithelium consists of closely packed cells arranged in one or more layers, that covers the outer surfaces of the body or lines any internal cavity or tube. (Gene Ontology, GO_0002009)
Link: http://amigo.geneontology.org/amigo/term/GO_0002009
